Organism: Homo sapiens
Source: Enrichr library Jensen COMPARTMENTS
Set type: proteins located in a subcellular compartment
Resource: http://compartments.jensenlab.org/

Genes (61):
- ACADM (acyl-CoA dehydrogenase medium chain)
- ACADS (acyl-CoA dehydrogenase short chain)
- ACADVL (acyl-CoA dehydrogenase very long chain)
- ANXA1 (annexin A1)
- ATP5F1B (ATP synthase F1 subunit beta)
- CA3 (carbonic anhydrase 3)
- CCT3 (chaperonin containing TCP1 subunit 3)
- CHDH (choline dehydrogenase)
- CKB (creatine kinase B)
- CLPP (caseinolytic mitochondrial matrix peptidase proteolytic subunit)
- CMPK2 (cytidine/uridine monophosphate kinase 2)
- COL1A1 (collagen type I alpha 1 chain)
- CPT2 (carnitine palmitoyltransferase 2)
- CRYZ (crystallin zeta)
- CS (citrate synthase)
- CSTA (cystatin A)
- CYC1 (cytochrome c1)
- DPYSL2 (dihydropyrimidinase like 2)
- ENPEP (glutamyl aminopeptidase)
- ERN1 (endoplasmic reticulum to nucleus signaling 1)
- ETFA (electron transfer flavoprotein subunit alpha)
- ETFB (electron transfer flavoprotein subunit beta)
- ETFBKMT (electron transfer flavoprotein subunit beta lysine methyltransferase)
- ETFDH (electron transfer flavoprotein dehydrogenase)
- FXN (frataxin)
- H2AC17 (H2A clustered histone 17)
- H2AC8 (H2A clustered histone 8)
- H2BC1 (H2B clustered histone 1)
- H2BC10 (H2B clustered histone 10)
- H2BC4 (H2B clustered histone 4)
- H2BC6 (H2B clustered histone 6)
- H2BC7 (H2B clustered histone 7)
- H2BC8 (H2B clustered histone 8)
- HADHA (hydroxyacyl-CoA dehydrogenase trifunctional multienzyme complex subunit alpha)
- HSPD1 (heat shock protein family D (Hsp60) member 1)
- IVD (isovaleryl-CoA dehydrogenase)
- MYL11 (myosin light chain 11)
- MYL12B (myosin light chain 12B)
- NUDC (nuclear distribution C, dynein complex regulator)
- PARK7 (Parkinsonism associated deglycase)
- PDIA3 (protein disulfide isomerase family A member 3)
- PDIA5 (protein disulfide isomerase family A member 5)
- PFN1 (profilin 1)
- PI4K2A (phosphatidylinositol 4-kinase type 2 alpha)
- PPIA (peptidylprolyl isomerase A)
- PPIB (peptidylprolyl isomerase B)
- PPID (peptidylprolyl isomerase D)
- PRDX1 (peroxiredoxin 1)
- PRDX5 (peroxiredoxin 5)
- RPL7 (ribosomal protein L7)
- RPS12 (ribosomal protein S12)
- SET (SET nuclear proto-oncogene)
- SIRT5 (sirtuin 5)
- STMN1 (stathmin 1)
- STT3A (STT3 oligosaccharyltransferase complex catalytic subunit A)
- TAGLN (transgelin)
- TEAD2 (TEA domain transcription factor 2)
- TPM2 (tropomyosin 2)
- TRIM31 (tripartite motif containing 31)
- TXNDC12 (thioredoxin domain containing 12)
- UQCRFS1 (ubiquinol-cytochrome c reductase, Rieske iron-sulfur polypeptide 1)

Set: Electron transfer flavoprotein complex
